Organism: Mus musculus (genes given as human orthologs)
Source: Harmonizome dataset MPO Gene-Phenotype Associations
Set type: phenotype
Association: gene-phenotype associations from phenotyping studies of knockout mice
Measurement: association by various assays depending on phenotype

Genes (10):
- ATP2C1 (ATPase secretory pathway Ca2+ transporting 1)
- CERT1 (ceramide transporter 1)
- COL1A1 (collagen type I alpha 1 chain)
- COL8A2 (collagen type VIII alpha 2 chain)
- LMAN1 (lectin, mannose binding 1)
- MUC2 (mucin 2, oligomeric mucus/gel-forming)
- TLR2 (toll like receptor 2)
- TRIP11 (thyroid hormone receptor interactor 11)
- UMOD (uromodulin)
- USE1 (unconventional SNARE in the ER 1)

Gene list: abnormal endoplasmic reticulum morphology
any structural anomaly of irregular network of unit membranes, visible only by electron microscopy, that occurs in the cytoplasm of many eukaryotic cells (Mammalian Phenotype Ontology, MP_0009378)
Link: http://www.informatics.jax.org/searches/Phat.cgi?id=MP:0009378
